Organism: Homo sapiens
Source: Enrichr library Orphanet Augmented 2021
Set type: genes associated with a disease
Resource: http://www.orphadata.org/

Genes (101):
A1CF, ABCG8, AFM, AFP, AGT, AGXT2, AHSG, ALB, ALDOB, AMBP, APCS, APOA1, APOA2, APOA4, APOA5, APOB, APOC3, APOH, C2orf72, C6, C8A, C8B, CFHR2, CFHR5, CPB2,
CPN1, CRP, CYP2C8, DAO, DDC, F10, F11, F13B, F2, F7, F9, FABP1, FGA, FGB, FGG, FGL1, FTCD, GC, GJB1, GSTA1, GSTA2, HABP2, HAO1, HAO2, HMGCS2,
HNF4A, HPN, HPR, HPX, ITIH2, ITIH3, KARS1P2, KNG1, MAT1A, MBL2, MTND4P20, MTTP, NPC1L1, NR0B2, NR1H4, OIT3, OTC, PAH, PLA2G12B, PLPPR1, PON1, PRODH2, RBP4, RGN, SAA4,
SCGN, SERPINA11, SERPINA4, SERPINA5, SERPINA6, SERPINA7, SERPINC1, SLC17A1, SLC17A2, SLC17A4, SLC22A10, SLC22A7, SLC2A2, SLC38A3, SLC39A5, SMLR1, TF, TM4SF4, TM4SF5, TTR, UGT2A3, UGT2B10, UGT2B27P, UGT2B4, UGT2B7,
VTN

Gene list: ATTRV122I amyloidosis ORPHA:85451
